# Adrenal Gland Female 40-49

Organism: Homo sapiens
Source: Enrichr library GTEx Tissues V8 2023
Set type: genes expressed above or below average in a tissue or tissue sample
Resource: https://gtexportal.org/home/

Up-regulated or higher (100):
- TBX3 (T-box transcription factor 3)
- HDHD3 (haloacid dehalogenase like hydrolase domain containing 3)
- GSTA4 (glutathione S-transferase alpha 4)
- DHCR24 (24-dehydrocholesterol reductase)
- CELA1 (chymotrypsin like elastase 1)
- PLBD2 (phospholipase B domain containing 2)
- CYP21A2 (cytochrome P450 family 21 subfamily A member 2)
- KLHL4 (kelch like family member 4)
- CYB5B (cytochrome b5 type B)
- MAP3K5 (mitogen-activated protein kinase kinase kinase 5)
- RNF128 (ring finger protein 128)
- GSTA3 (glutathione S-transferase alpha 3)
- AADAC (arylacetamide deacetylase)
- GSTA1 (glutathione S-transferase alpha 1)
- RMDN2 (regulator of microtubule dynamics 2)
- PRLR (prolactin receptor)
- SEMA6A (semaphorin 6A)
- TMEM138 (transmembrane protein 138)
- MCF2 (MCF.2 cell line derived transforming sequence)
- ALAS1 (5'-aminolevulinate synthase 1)
- PEG10 (paternally expressed 10)
- PCCB (propionyl-CoA carboxylase subunit beta)
- ALAD (aminolevulinate dehydratase)
- C4B (complement C4B (Chido/Rodgers blood group))
- SLC40A1 (solute carrier family 40 member 1)
- LONP1 (lon peptidase 1, mitochondrial)
- DLK1 (delta like non-canonical Notch ligand 1)
- DUSP16 (dual specificity phosphatase 16)
- SNTB1 (syntrophin beta 1)
- MRAP (melanocortin 2 receptor accessory protein)
- RARRES2 (retinoic acid receptor responder 2)
- CREBL2 (cAMP responsive element binding protein like 2)
- CYP17A1 (cytochrome P450 family 17 subfamily A member 1)
- AKR1B1 (aldo-keto reductase family 1 member B)
- EPHX1 (epoxide hydrolase 1)
- SLC37A2 (solute carrier family 37 member 2)
- TKFC (triokinase and FMN cyclase)
- TMEM150C (transmembrane protein 150C)
- ASB4 (ankyrin repeat and SOCS box containing 4)
- GIPC2 (GIPC PDZ domain containing family member 2)
- DEXI (Dexi homolog)
- CYP11A1 (cytochrome P450 family 11 subfamily A member 1)
- MC2R (melanocortin 2 receptor)
- HSD3B2 (hydroxy-delta-5-steroid dehydrogenase, 3 beta- and steroid delta-isomerase 2)
- RDX (radixin)
- CLRN1 (clarin 1)
- SREBF1 (sterol regulatory element binding transcription factor 1)
- SULT2A1 (sulfotransferase family 2A member 1)
- KCNQ1 (potassium voltage-gated channel subfamily Q member 1)
- SLC16A9 (solute carrier family 16 member 9)
- FDXR (ferredoxin reductase)
- MRPL33 (mitochondrial ribosomal protein L33)
- GALM (galactose mutarotase)
- PAPSS2 (3'-phosphoadenosine 5'-phosphosulfate synthase 2)
- CTNNAL1 (catenin alpha like 1)
- TM7SF2 (transmembrane 7 superfamily member 2)
- FDX1 (ferredoxin 1)
- WHRN (whirlin)
- GNPTG (N-acetylglucosamine-1-phosphate transferase subunit gamma)
- GSTA5 (glutathione S-transferase alpha 5)
- ZSWIM5 (zinc finger SWIM-type containing 5)
- APOE (apolipoprotein E)
- IDH1 (isocitrate dehydrogenase (NADP(+)) 1)
- MCOLN3 (mucolipin TRP cation channel 3)
- SERPINA5 (serpin family A member 5)
- CTSA (cathepsin A)
- TSPAN12 (tetraspanin 12)
- ZNF280A (zinc finger protein 280A)
- TBC1D4 (TBC1 domain family member 4)
- PEX3 (peroxisomal biogenesis factor 3)
- MGARP (mitochondria localized glutamic acid rich protein)
- AS3MT (arsenite methyltransferase)
- SLC47A1 (solute carrier family 47 member 1)
- PPIF (peptidylprolyl isomerase F)
- NR5A1 (nuclear receptor subfamily 5 group A member 1)
- KCNJ5 (potassium inwardly rectifying channel subfamily J member 5)
- KCNN2 (potassium calcium-activated channel subfamily N member 2)
- AKAP7 (A-kinase anchoring protein 7)
- SLC8B1 (solute carrier family 8 member B1)
- ZNF275 (zinc finger protein 275)
- ADGRV1 (adhesion G protein-coupled receptor V1)
- CYB561A3 (cytochrome b561 family member A3)
- DDB1 (damage specific DNA binding protein 1)
- PEBP1 (phosphatidylethanolamine binding protein 1)
- KCNK3 (potassium two pore domain channel subfamily K member 3)
- CYP11B2 (cytochrome P450 family 11 subfamily B member 2)
- KCTD14 (potassium channel tetramerization domain containing 14)
- ABCB1 (ATP binding cassette subfamily B member 1)
- MAP3K15 (mitogen-activated protein kinase kinase kinase 15)
- NR0B1 (nuclear receptor subfamily 0 group B member 1)
- CYP11B1 (cytochrome P450 family 11 subfamily B member 1)
- TBC1D8B (TBC1 domain family member 8B)
- AOX1 (aldehyde oxidase 1)
- RGN (regucalcin)
- AMHR2 (anti-Mullerian hormone receptor type 2)
- SOAT1 (sterol O-acyltransferase 1)
- GNS (glucosamine (N-acetyl)-6-sulfatase)
- STAR (steroidogenic acute regulatory protein)
- C2CD2 (C2 calcium dependent domain containing 2)
- ABCC3 (ATP binding cassette subfamily C member 3)
